# schizophrenia 15

Organism: Homo sapiens
Source: GenCC gene-disease validity submissions

Genes (1):
- SHANK3 (SH3 and multiple ankyrin repeat domains 3): limited (autosomal dominant, Labcorp Genetics (formerly Invitae)) PMID:20385823 PMID:24124131

Identifier: MONDO:0013498
